Fanconi anemia complementation group V
Homo sapiens, GenCC gene-disease validity submissions

Identifier: MONDO:0014985

Genes (1):
- MAD2L2 (mitotic arrest deficient 2 like 2): limited (autosomal recessive, Ambry Genetics); limited (unknown, Labcorp Genetics (formerly Invitae)) PMID:27500492; limited (autosomal recessive, PanelApp Australia) PMID:27500492
